Organism: Mus musculus (genes given as human orthologs)
Source: Harmonizome dataset MPO Gene-Phenotype Associations
Set type: phenotype
Association: gene-phenotype associations from phenotyping studies of knockout mice
Measurement: association by various assays depending on phenotype

Genes (24):
- PTPRCAP (protein tyrosine phosphatase receptor type C associated protein)
- KMT2A (lysine methyltransferase 2A)
- FEN1 (flap structure-specific endonuclease 1)
- PTEN (phosphatase and tensin homolog)
- PELI1 (pellino E3 ubiquitin protein ligase 1)
- TOM1L2 (target of myb1 like 2 membrane trafficking protein)
- UNG (uracil DNA glycosylase)
- RC3H1 (ring finger and CCCH-type domains 1)
- IL12RB2 (interleukin 12 receptor subunit beta 2)
- HMGA1 (high mobility group AT-hook 1)
- IL2RA (interleukin 2 receptor subunit alpha)
- TBK1 (TANK binding kinase 1)
- FAS (Fas cell surface death receptor)
- FASLG (Fas ligand)
- PPM1D (protein phosphatase, Mg2+/Mn2+ dependent 1D)
- CHD2 (chromodomain helicase DNA binding protein 2)
- FOXO3 (forkhead box O3)
- CDKN2C (cyclin dependent kinase inhibitor 2C)
- TINF2 (TERF1 interacting nuclear factor 2)
- CSF2 (colony stimulating factor 2)
- MTUS1 (microtubule associated scaffold protein 1)
- TRAF3IP2 (TRAF3 interacting protein 2)
- OTUD7B (OTU deubiquitinase 7B)
- CDKN2B (cyclin dependent kinase inhibitor 2B)

Set: lymphoid hyperplasia
overdevelopment or increased size, usually due to increased cell number, of lymphatic tissues (Mammalian Phenotype Ontology, MP_0000688)
Link: http://www.informatics.jax.org/searches/Phat.cgi?id=MP:0000688
